Compound: TICLOPIDINE
Species: Homo sapiens
Database: Probes & Drugs

Targets (35):
- CYP2C9 (cytochrome P450 family 2 subfamily C member 9): biochemical pActivity 4.51
- FBXO3 (F-box protein 3): biochemical pActivity 4.45
- ADRA2A (adrenoceptor alpha 2A): biochemical pActivity 5.81; cellular pActivity 6.42
- ADORA3 (adenosine A3 receptor): biochemical pActivity 4.84
- CYP2J2 (cytochrome P450 family 2 subfamily J member 2): biochemical pActivity 4.66
- ADRA1A (adrenoceptor alpha 1A): biochemical pActivity 5.12
- TBXA2R (thromboxane A2 receptor): biochemical pActivity 4.49
- ADRB3 (adrenoceptor beta 3): biochemical pActivity 4.76
- OPRM1 (opioid receptor mu 1): biochemical pActivity 4.62
- FTL (ferritin light chain): biochemical pActivity 4.85
- KDM4E (lysine demethylase 4E): biochemical pActivity 5.0
- ABCB11 (ATP binding cassette subfamily B member 11): biochemical pActivity 4.57; cellular pActivity 4.13
- SIGMAR1 (sigma receptor chaperone 1): cellular pActivity 6.56
- CYP1A2 (cytochrome P450 family 1 subfamily A member 2): biochemical pActivity 5.68
- TSHR (thyroid stimulating hormone receptor): biochemical pActivity 4.6
- P2RY12 (purinergic receptor P2Y12): antagonist; drug target
- HRH2 (histamine receptor H2): biochemical pActivity 4.91
- DRD1 (dopamine receptor D1): cellular pActivity 5.34
- DRD4 (dopamine receptor D4): biochemical pActivity 5.2
- ATM (ATM serine/threonine kinase): biochemical pActivity 4.55
- CYP2B6 (cytochrome P450 family 2 subfamily B member 6): inhibitor; biochemical pActivity 6.7
- KCNH2 (potassium voltage-gated channel subfamily H member 2): biochemical pActivity 4.67
- PTAFR (platelet activating factor receptor): modulator
- ADRA2C (adrenoceptor alpha 2C): biochemical pActivity 5.96; cellular pActivity 6.35
- DRD3 (dopamine receptor D3): biochemical pActivity 4.66
- CYP2C19 (cytochrome P450 family 2 subfamily C member 19): biochemical pActivity 5.68; cellular pActivity 6.17
- NPSR1 (neuropeptide S receptor 1): biochemical pActivity 4.9
- LMNA (lamin A/C): biochemical pActivity 5.0
- CYP3A4 (cytochrome P450 family 3 subfamily A member 4): biochemical pActivity 4.8
- CYP2D6 (cytochrome P450 family 2 subfamily D member 6 (gene/pseudogene)): biochemical pActivity 6.4; cellular pActivity 5.2
- HTR2B (5-hydroxytryptamine receptor 2B): cellular pActivity 5.02
- RECQL (RecQ like helicase): biochemical pActivity 7.55
- LEF: biochemical pActivity 4.5
- ADRA2B (adrenoceptor alpha 2B): biochemical pActivity 5.97; cellular pActivity 6.69
- OPRK1 (opioid receptor kappa 1): biochemical pActivity 5.23
